Compounds and their targets, DrugCentral
Organism: Hepatitis C virus genotype 2b (isolate JPUT971017) (HCV)

velpatasvir: Genome polyprotein (Q9DHD6; inhibitor; mechanism of action; pEC50 11.398; polyprotein)
